# regulation of ATP biosynthetic process

Organism: Bos taurus
Source: Gene Ontology annotations
Aspect: biological process
Evidence codes: IEA electronic annotation

Any process that modulates the frequency, rate or extent of ATP biosynthetic process.

Genes annotated directly (2):
- PID1 (phosphotyrosine interaction domain containing 1): involved in, IEA
- SPHK2 (sphingosine kinase 2): involved in, IEA

Further genes annotated to more specific terms (3):
ATP5IF1, ATPSCKMT, VCP

Identifier: GO:2001169
Synonyms: regulation of ATP anabolism; regulation of ATP biosynthesis; regulation of ATP formation; regulation of ATP synthesis
Parent terms: is a regulation of purine nucleotide biosynthetic process; is a regulation of ATP metabolic process
Regulates: regulates ATP biosynthetic process
Child terms with annotated genes: regulation of mitochondrial ATP synthesis coupled proton transport (2); negative regulation of ATP biosynthetic process (2); positive regulation of ATP biosynthetic process (2)
